synaptonemal complex assembly
Drosophila melanogaster, Gene Ontology annotations

The cell cycle process in which the synaptonemal complex is formed. This is a structure that holds paired chromosomes together during prophase I of meiosis and that promotes genetic recombination.

Identifier: GO:0007130
Synonyms: synaptonemal complex formation
Parent terms: is a cellular component assembly; is a chromosome organization involved in meiotic cell cycle; is a synaptonemal complex organization; part of homologous chromosome pairing at meiosis
Aspect: biological process
Evidence codes: IMP mutant phenotype

Genes annotated directly (6):
- c(3)G (crossover suppressor on 3 of Gowen): involved in, IMP PMID:18957704
- Nipped-B (Nipped-B): involved in, IMP PMID:27291057
- SA1 (Stromalin 1): involved in, IMP PMID:27291057
- corolla (corolla): involved in, IMP PMID:24913682
- ball (ballchen): involved in, IMP PMID:16230526
- cona (corona): involved in, IMP PMID:18802461; IMP PMID:18820465
